# oxidoreductase activity, acting on paired donors, with oxidation of a pair of donors resulting in the reduction of molecular oxygen to two molecules of water

Organism: Xenopus laevis
Source: Gene Ontology annotations
Aspect: molecular function
Evidence codes: IEA electronic annotation

Catalysis of an oxidation-reduction (redox) reaction in which hydrogen or electrons are transferred from each of two donors, and molecular oxygen is reduced to two molecules of water.

Genes annotated directly (2):
- scd.L (stearoyl-CoA desaturase (delta-9-desaturase) L homeolog): enables, IEA
- scd.S (stearoyl-CoA desaturase (delta-9-desaturase) S homeolog): enables, IEA

Further genes annotated to more specific terms (8):
degs1.L, degs1.S, degs2.L, degs3.L, degs3.S, sc5d.L, XB5992703.L, XB5992703.S

Identifier: GO:0016717
Parent terms: is a oxidoreductase activity, acting on paired donors, with incorporation or reduction of molecular oxygen
Child terms with annotated genes: acyl-CoA desaturase activity (2); sphingolipid delta-4 desaturase activity (5); sterol desaturase activity (3)
